Organism: Homo sapiens
Source: DisGeNET, curated associations
Class: Neoplastic Process

Associated genes (30):
- TP53 (tumor protein p53): score 0.50; CTD; 1 papers
- CDH1 (cadherin 1): score 0.40; UNIPROT; 0 papers
- ERBB2 (erb-b2 receptor tyrosine kinase 2): score 0.40; CTD; 1 papers
- MIR145 (microRNA 145): score 0.40; CTD; 1 papers
- STK11 (serine/threonine kinase 11): score 0.36; UNIPROT; 0 papers
- ABO (ABO, alpha 1-3-N-acetylgalactosaminyltransferase and alpha 1-3-galactosyltransferase): score 0.35; CTD; 1 papers
- CLDN7 (claudin 7): score 0.34; CTD; 1 papers
- MIR17 (microRNA 17): score 0.34; CTD; 1 papers
- FOS (Fos proto-oncogene, AP-1 transcription factor subunit): score 0.33; CTD; 1 papers
- RAF1 (Raf-1 proto-oncogene, serine/threonine kinase): score 0.33; CTD; 1 papers
- AGER (advanced glycosylation end-product specific receptor): score 0.32; CTD; 1 papers
- WNT4 (Wnt family member 4): score 0.32; CTD; 1 papers
- ATAD5 (ATPase family AAA domain containing 5): score 0.32; CTD; 1 papers
- SYNPO2 (synaptopodin 2): score 0.32; CTD; 1 papers
- RSPO1 (R-spondin 1): score 0.32; CTD; 1 papers
- MIR98 (microRNA 98): score 0.32; CTD; 1 papers
- KPNB1 (karyopherin subunit beta 1): score 0.31; CTD; 1 papers
- STN1 (STN1 subunit of CST complex): score 0.31; CTD; 1 papers
- GPX6 (glutathione peroxidase 6): score 0.31; CTD; 1 papers
- MIR376C (microRNA 376c): score 0.31; CTD; 1 papers
- MDH2 (malate dehydrogenase 2): score 0.30; CTD; 1 papers
- PPP3CA (protein phosphatase 3 catalytic subunit alpha): score 0.30; CTD; 1 papers
- GLRA3 (glycine receptor alpha 3): score 0.30; CTD; 1 papers
- EHMT2 (euchromatic histone lysine methyltransferase 2): score 0.30; CTD; 1 papers
- RRAS2 (RAS related 2): score 0.30; GENOMICS_ENGLAND; 0 papers
- SOCS7 (suppressor of cytokine signaling 7): score 0.30; CTD; 1 papers
- PHF21A (PHD finger protein 21A): score 0.30; CTD; 1 papers
- MTMR14 (myotubularin related protein 14): score 0.30; CTD; 1 papers
- USP32 (ubiquitin specific peptidase 32): score 0.30; CTD; 1 papers
- TMT1B (thiol methyltransferase 1B): score 0.30; CTD; 1 papers

Disease: Carcinoma, Ovarian Epithelial
UMLS: C4721610
